Organism: Homo sapiens
Source: MSigDB 2026.2.Hs, BioCarta pathways

Members (8):
ZEB1, UBE2I, SAE1, CTBP1, CDH1, NOS1, SUMO1, UBA2

Gene set: BIOCARTA_CTBP1_PATHWAY
SUMOylation as a mechanism to modulate CtBP-dependent gene responses
